Phenotype: haltere sensillum
Species: Drosophila melanogaster
Database: FlyBase phenotype annotations (phenotypic class, or the anatomical structure affected)
Description: Any sensillum (FBbt:00007152) that is part of some haltere (FBbt:00004783).
Identifier: FBbt:00004410
Parent terms: is a adult metathoracic sensillum; part of haltere
Child terms with annotated genes: capitellum trichoid sensillum (1); haltere campaniform sensillum (1)

Genes whose perturbation gives this phenotype (1):
- Ubx (Ultrabithorax): Ubx<hs.PG> (ectopic, somatic clone, heat sensitive) PMID:10654604; Ubx<1> (somatic clone) PMID:10654604

Further genes annotated to more specific terms (1):
- MED19 (Mediator complex subunit 19)
